Disease: Gillespie syndrome
Species: Homo sapiens
Database: Rat Genome Database disease ontology annotations
Description: A syndrome characterized by iris hypoplasia, congenital hypotonia, cerebellar hypoplasia, variably cognitive impairment, and ataxia that has material basis in heterozygous, homozygous, or compound heterozygous mutation in the ITPR1 gene on chromosome 3p26.1.
Identifier: DOID:0111578
Synonyms: aniridia, cerebellar ataxia, and mental deficiency; aniridia, cerebellar ataxia, and mental retardation; aniridia-cerebellar ataxia-intellectual disability syndrome; aniridia, cerebellar ataxia, mental deficiency; GLSP; partial aniridia-cerebellar ataxia-mental retardation
Parent terms: is a autosomal genetic disease; is a cerebellar ataxia; is a intellectual disability; is a aniridia; is a syndrome
Evidence codes: EXP inferred from experiment; IAGP association of genotype and phenotype

Genes annotated directly (2):
- ITPR1 (inositol 1,4,5-trisphosphate receptor type 1): EXP from CTD; IAGP from ClinVar; IAGP from OMIM; 6 more
- PAX6 (paired box 6): IAGP from ClinVar PMID:25741868
